GO term: histone dopaminyltransferase activity
Species: Mus musculus
Database: Gene Ontology annotations
Description: Catalysis of the reaction: dopamine + L-glutaminyl-[histone] = 5-dopaminyl-L-glutamyl-[histone] + NH4+.
Identifier: GO:0120297
Parent terms: is a peptide dopaminyltransferase activity; is a histone modifying activity
Aspect: molecular function
Evidence codes: IEA electronic annotation; ISO sequence orthology; ISS sequence or structural similarity

Genes annotated directly (1):
- Tgm2 (transglutaminase 2, C polypeptide): enables, ISS; IEA; ISO
